Organism: Homo sapiens
Source: Harmonizome dataset GeneRIF Biological Term Annotations
Set type: biological term
Association: gene-biological term associations from literature-supported statements describing functions of genes
Measurement: association by literature curation

Genes (128):
A2M, AGER, AGT, ALOX15, APOA1, ASIC3, BCL2, BIRC2, C3, C5, CASR, CCL11, CCL18, CCL24, CCL26, CCL5, CCR1, CCR3, CD200, CD244, CD300A, CD40, CDKN1A, CEBPE, CLDN1,
CP, CSF2, CSF2RB, CXCR3, CYSLTR1, EGOT, EPX, ERBB2, F2R, F2RL1, FLT1, FN1, FPR2, FPR3, GATA1, GATA2, GJA1, ID1, IFNB1, IL13, IL13RA2, IL16, IL17A, IL1B, IL3,
IL33, IL4, IL5, IL5RA, IL6ST, IL7, ITGAM, ITGB1, ITGB2, JUN, LCP1, LEP, LGALS3, LGALS9C, LPO, LTF, MAPK1, MAPK14, MAPK3, MAZ, MBP, MMP2, MMP9, MPO, MYB,
MYLK, NFKB1, OCLN, PAPPA, PLA2G10, PLAU, POSTN, PPARG, PRG2, PRKCB, PRKCD, PRKCZ, PTGDR, PTGDR2, PTGDS, PTGER4, PTK2, PTK2B, RAB27A, RNASE1, RNASE2, RNASE3, S100B, SELE, SELP,
SEMA7A, SFTPD, SIGLEC8, SOCS5, SP1, SPI1, STAT1, STAT5A, STAT5B, STAT6, STK3, STK4, SWAP70, TEK, TGFB1, TLR2, TLR7, TLR9, TNF, TNFRSF10D, TNFRSF1A, TNFRSF8, TNFSF10, TPSAB1, TSLP,
TXN, VEGFA, WDR36

Gene set: eosinophil
A white blood cell or other granulocyte with cytoplasmic inclusions readily stained by eosin. (BRENDA Tissue and Enzyme Source Ontology, BTO_0000399)
